Transcription factor: Gtf2b (general transcription factor IIB)
Organism: Mus musculus
Source: TFLink, small- and large-scale evidence (part 3 of 4)

Targets, continued:
Tbc1d12, Smad9, Hacl2, Cdc45, Ccdc63, Slc25a53, Brcc3, Zmat1, Nrip1, Gm27021, Atxn10, Stpg2, Trip6, Tfg, Atad5, Zfp850, Wdr89, Calml4, Gns, Mlf1, Hmgxb4, Mx1, Sh2d3c, B3galnt2, Ccdc112,
Abca3, Mmp14, Itgbl1, Zfp518a, Taf7, Mical2, Il10, Zfp839, Poglut2, Bmpr2, Riok2, Ntmt1, Tmeff1, Tomm22, Nrg4, Exoc1, Psma2, Cfap36, Nktr, Pphln1, Esd, Tet2, Ankle1, Tssk6, Nr4a2,
Myo1e, Klhl18, Lyset, Smpd1, Tmem43, Glod4, Cbr4, Atl1, Arpc5l, Trim25, Trmt2a, Vamp8, Osbpl11, Tmem242, Adamtsl3, L1td1, Ddx42, Rbbp4, Yipf2, Crispld2, Atp5mg, Phf14, Fbxw7, Fam13a, Dzip3,
Nom1, Tmem204, Myo5c, Atp6v0a2, Olfml2a, Slc26a6, Dnai7, Mix23, Pou3f3, Fam120a, Lrmda, Sec24c, Tgfb1, Il4ra, Pnrc2, Cbl, Cox18, Gpihbp1, Rcsd1, Snapin, Tmem51, Pik3ip1, Ift74, Rad1, Zfp658,
Plpp6, Tsr2, Gmcl1, Kif22, Tmx2, Lrfn2, Oacyl, Haspin, Abcg4, Adcy9, Fam107b, Optn, Slc35g2, Fam50a, 4930470P17Rik, Asb3, Ormdl3, Apba1, Cyyr1, Acta1, Kat8, Msantd1, Zfp444, Mfsd1, Fbxl16,
Vwa7, Abt1, Tbcb, Ndufb7, Sec61g, C2cd5, Ppm1e, Clk2, Pold3, Ttf2, Gper1, Rnf146, Incenp, Snx18, Tpd52l1, Lin37, Glra1, Efna3, Sqor, Nek2, Gm10717, Pgf, Ecpas, Letmd1, Nt5m,
Ark2c, Map2k1, Gm21981, 4930544D05Rik, Gstp1, Slx4, Arhgap23, Rtcb, 4933406P04Rik, Pgk1, Notch3, Mical1, Zp1, Tmcc3, Evl, Ttll13, Stbd1, Nfatc4, Sema5a, Rnft1, Nfkbiz, Nudt12, Pura, Tlr4, Zyg11b,
Mvk, Bcr, Larp4, Tmem198, Ppp6r3, Dazap2, Fam171a1, Ace, 4933427D14Rik, Atg14, Eras, Aggf1, Ncald, Guk1, Fam114a2, Vps35l, Stk35, Furin, Cptp, Ufl1, Cox8a, Orc3, Naxd, Tmf1, Mroh2a,
Aldh1l1, Rusf1, Gmpr2, Nova2, Tbc1d1, Atp7a, Hycc1, Alyref2, Helz2, Gnpda2, Mri1, Oxld1, Fes, Coro1c, Eif2s1, Prdm2, Plekhb2, Zfp882, Asic4, Rhob, Ptgs1, Slc2a6, Mgarp, Secisbp2, Dr1,
Slc30a7, Ggt1, Prkcq, Ergic1, Chrac1, Lurap1l, Prr29, Optc, Dusp19, Cnn2, Dab2, Parpbp, Ttc34, Sipa1l3, Wbp1l, Tmem208, Mc5r, Maged1, Myadm, Gm20431, Ppp1cc, Rps13, Dok1, Ears2, Txlng,
Hsh2d, Dip2b, Crebzf, Gtpbp8, Polr2e, Plekhg3, Hmgb2, Mt3, Atp6v1c1, Ap2a2, Brk1, Gstt2, Tyms, Unc13d, Btbd1, Oasl1, Gpatch2l, Usp28, Tmtc3, Arhgdia, Trim56, Armh4, Psmg2, Spc25, Zmynd8,
St3gal2, Slc37a2, Calr4, Tshr, Ankrd44, Wdcp, Nkrf, Necap1, Zfp553, Rnf207, Btbd3, Rin1, Rplp1, Hgsnat, Prrt2, Ggact, Mymx, Cenps, Emsy, Tbck, Mepce, Tmem18, Pigb, Katnbl1, Klhl22,
Siral2, H1f1, Cited2, Usp37, Adap2, Phkb, Abhd6, Nectin4, Smyd3, Atox1, Zfp612, Acbd5, Zfpl1, Nsun5, Mef2b, Efna5, Zfp358, Rpl19, Senp1, Becn1, Cd84, Ccdc134, Spryd4, Nsd3, Kctd4,
Cdc42ep1, Hspb9, Ndufaf1, Gfer, Mmp11, Nfkbia, Sav1, Edc4, Pes1, Arhgap35, Trpm6, Ticam1, Cyhr1, 4930519P11Rik, Poc5, Pitpnb, Itga3, Hmces, A230052G05Rik, Chst2, Klhdc4, Ttl, Endog, Slc71a2, Klhl7,
Matr3, Zfp950, Tgm1, Erlec1, Rab5a, Knstrn, Tmx3, Rbpj, Eif3k, Mynn, Zfp87, Ncapg, Elof1, Cd200, Zscan10, Ubp1, Cnksr3, Cox14, Gad1, Ogfod1, Sucla2, Zfp593, Cstf1, Rars1, Pcdhga4,
H1f2, Smpd3, Alg6, Camk2b, Cisd2, Rhoa, Txnrd3, Zfp458, Stau1, Rnf168, Xrcc4, Vasp, Naa40, Cbx8, Zfp174, Eif4ebp2, Idua, Tmem221, Rad18, Lacc1, Satb1, Zfat, Vps11, Anxa6, Tmem220,
Ca9, Thtpa, Ahsa2, Rpa3, Trrap, Gbp5, Esyt1, H2ac15, Tmem107, Mphosph8, Utp6, Adprhl1, Egf, Lrrc1, Arfgef1, Angptl4, Dipk1b, Hmox1, Fnbp1, 2510039O18Rik, Slitrk5, Cxcl1, Itgb3bp, G6pc3, Usp36,
Aif1, Col6a2, Ido1, Adarb1, Psme3ip1, Dph6, Cd2, Casd1, Serbp1, Id4, Zfp963, Fam81a, Rere, Rps15a, Slc29a3, Sgpp1, Phyhip, Nr0b2, Med9, Gm26897, Sec22b, Abcf1, Zcchc10, Med13, Zfp709,
Cntd1, Smurf2, Coro6, Nova1, Nme6, Rhog, Rps29, Tmem192, Atg2b, Boc, Tmem231, Kars1, Gpc4, Gm11175, Evi5, Pcca, Zfp36l1, Slc12a9, Vmn1r4, Rpusd3, Mxra7, Lrrc20, Nxf1, Eif2s3x, Shroom3,
Kbtbd8, Cish, Med13l, Lamc1, Cd82, Gm28778, Kcne1, Fahd1, Trim39, Drap1, Rbp7, Brix1, Mrpl47, Zfp583, Maob, Eea1, Kcna1, Inpp5d, Aicda, Nptn, Abr, Socs2, Chn2, Dennd10, Mrpl43,
Kat6a, Etf1, Rab29, Qdpr, Sec22c, Tsc2, Rbm45, Akap1, Btc, Akap7, Styxl2, Lrrc28, Srebf2, Cactin, Tmem65, Ccdc71, Sh3rf1, Ankrd50, Atf7, Slc47a1, Mcm8, Emc7, Ap1s2, Tmem63b, Klhl31,
Slc36a1, Mrps7, Ubxn1, Sms, Susd6, Slc9a9, Clcn4, Il1rap, Plxnc1, Rft1, Rbbp5, Yme1l1, Ccdc186, Tcp11l1, Cd37, Gm21738, Ccdc107, Cln8, Ssna1, Pstk, Trappc14, Pmf1, Lrrn4cl, Smc5, Vwa5a,
Adamtsl5, Uqcc3, Supt7l, Med27, Iigp1, Sugct, Clstn2, Osgin2, Smim8, 4931422A03Rik, Dctpp1, Kras, Msto1, Zswim5, Ppp3ca, Atf4, Pgbd1, Fam240a, Gid8, Apod, Usp8, Adcy3, Mest, Cdh3, Gkap1,
Polr2f, Tpd52l2, Ppan, Socs1, Elp2, Napb, Cfap184, Nup214, Ipo5, Cfap57, Ano4, Smarca5, Fbxo9, Traj19, Rps6ka1, Sec24a, Mprip, Sike1, H2az1, Kremen1, Btbd18, Neurl3, Zfp113, Cox6a2, Gpr155,
Gtf2f1, Atp1b3, Plod3, Rgs4, Lgals8, Ldhb, Eif2d, Nr2c1, Atf6, Det1, Tmem106a, Calm3, Gm20532, Mark4, Pmpcb, Gpr75, Dnajc21, Plp2, Kbtbd11, Morc4, Zmym5, Cd38, Nfatc3, Capza1, Vegfc,
Scml4, Chic1, Prxl2a, Tmem14c, Arhgef10l, Unc80, Oard1, Rad51b, Ing1, Cop1, Rfx1, Slc49a4, Abcc4, Crem, Tbc1d15, Hnrnpa3, Myrf, Hes6, Tmem44, Rgs9, Zfp398, Nudt19, Ddx39b, Polq, Dipk2a,
Dpep1, Mex3b, 2210016L21Rik, Vbp1, Prpsap2, Rprd1b, Col5a1, Col2a1, Swap70, Bnip3, Mtdh, Rabgap1l, Kcnn2, Spata13, Myh6, Gm28557, Ckap2l, Usp25, Bicdl1, Gzmk, Gtpbp10, Cpne2, Top1, Crbn, Rmi1,
Ankrd29, Rimklb, Mrpl3, Git2, Iscu, Ccdc71l, Zbtb44, Efcab11, Dsel, Mlec, Nrros, Tom1l1, Sema3g, Atxn7l1, Gps2, Samd14, Phf6, Hspb1, Hexim2, Sox5, Tmem175, Degs1, Dnajc8, Ormdl1, Tecr,
Smim33, Acad10, Ptpn2, Tmbim1, Mybpc3, Trim71, Zfp51, Kctd12, Zfyve19, Zfp808, Med14, Odad3, Klhl38, Stambpl1, Mthfsl, Dnaaf1, Dbr1, Plat, Ap1ar, Kbtbd4, Nemp2, Fchsd2, Dapp1, Zfp410, Myl12b,
Nfam1, Abce1, Irf9, Armh1, Fmnl3, Ppp1cb, Ece1, Entpd5, Shisa3, Ap1m1, Npepl1, Ago3, Cse1l, Ptrh1, Ccm2, Styx, Fcor, Hnrnpll, Spata2, Med11, Wrap73, Stard9, Dll3, Ube2s, Fam98a,
Vps37b, Adamts10, Tmem170b, Tdrd3, Senp2, Ptges, Bag6, Ankrd22, Dact3, Psma7, Gstm1, Fabp3, Sertad1, Crlf2, Atp6v0e, Hmcn1, Ica1, Kctd1, Tiparp, Brdt, Tmem201, Ephb2, Unc45a, Ptk6, AU018091,
Ctso, Tbc1d30, Kctd15, Chmp2a, Gng2, Spata31e2, Pgm3, Fam110a, Gpr19, Alg2, Khnyn, Mis18bp1, Med31, Tpd52, Rps27l, Aasdh, Ldah, Snx25, Hes2, Tamalin, Pcdh19, Mtrex, Lrrc3b, Zfp563, Heatr3,
Wdr43, Dync1li2, Birc3, Ranbp6, Ackr3, D930020B18Rik, Tmem259, Rps6ka2, Osbpl5, Capn7, Nsun4, Rorb, Cd63, Gm5447, Ip6k2, Ercc2, Mrpl33, Med17, 1810062G17Rik, Pamr1, Derpc, Rcn1, Dnttip1, Tfam, Nudt6,
Marveld1, Drc10, Nfya, Eif3j2, Alox12, Arl5c, Klhl36, Sfrp1, Arhgef9, Lman2l, Zfp605, R3hdm4, Hyal3, Rbm12b2, Cgrrf1, Plekhd1, Anxa11, Pdlim4, Sarnp, Cryab, Creb3l2, Ppp2r5b, Htra1, Ddx56, Scaf11,
Tmem35b, Got2, Mpv17, Ppp1r7, Grm7, Gm5148, Mtcl1, Ctu2, Cbs, Tmem185b, Oaz2, Zscan12, Dzip1l, Zfyve1, Tgtp2, Nrm, Sestd1, Smc1a, Prkx, Dnaja4, Sgo2, Lrrc25, Ggps1, Mrpl10, Prkcd,
Armc1, Txn1, Letm2, Gga3, Trim44, Ralbp1, Slc4a1ap, Slc60a1, D630036H23Rik, Nol8, Sumf2, Setmar, Mettl13, Mapk14, Cap1, Gm16253, Stk17b, Tsnaxip1, Slc25a13, Cdk7, Kdm2b, Gpsm3, Pdxp, Alg8, Paxx,
Sdhb, Fancc, Yipf6, Selenbp1, Tafa5, Foxn3, Zfp408, Bend3, Atp1b2, Slc25a32, Ube2i, Iqck, Ankrd33b, Skic2, Tmcc2, Sun1, Gm14393, Ubfd1, Naalad2, Smoc2, Nup85, Birc2, Popdc2, Kat7, Pigo,
Sec23ip, Wdr38, Laptm4b, Lamtor1, Gnl2, Gja4, Snap29, Pcyox1l, Ftsj1, Emp1, Bbip1, Ptk2b, Dtd2, Tbc1d8b, Fkbp1a, Slc39a8, Zfp607b, Lxn, Mbd4, Nars1, Ranbp10, Ndufa1, Prrg3, Ckm, Rundc3b,
Zfp729a, Rrp1, Ppp1r12a, Dusp1, Lysmd2, Gna12, Gprc5b, Chid1, Ckap5, Gng10, Cdkl3, Atp2a2, Srgap2, Tmem170, Chsy1, Ssh3, Tnfsfm13, Spdye4b, Ppp2cb, E030030I06Rik, Marchf5, Sufu, Phgdh, Dusp10, Mpdu1,
Qtrt2, Tm9sf3, Scarf1, C1rl, Chmp1b2, Zfp865, Ccser2, Scarb1, Poldip3, Clta, Slc1a2, Thrap3, Lmf2, Eng, Dnajb1, Etv3, Leprot, Lipe, Pus7, Arpc3, Ermap, Inip, Ptger4, Grk3, Zfp273,
Stx12, Steap2, Ppp1r15b, Zgrf1, Nfix, Irak3, Uimc1, Kcnj12, Snrnp25, Snhg16, Ripply3, Aplp2, Eloa, Ddx55, Rnf215, Nipsnap2, Tpk1, Phf1, Brpf1, Hscb, Gtf2a2, Asl, Lmbrd1, Slc19a1, Cdk16,
Ccdc93, Pex3, Sh3bp5l, Rab2a, Col23a1, 4930550C14Rik, Stra6, Sf3a2, Bace1, Clic4, Pim2, 9130213A22Rik, Klhl9, Rps6ka4, Smyd2, Stag1, Mthfr, Kcnd3, Gpat3, Pomgnt1, Cr2, Rb1cc1, Tprn, Dgcr2, Arb2a,
Cnbp, Mtfr1, Gas6, Hax1, Ip6k3, Dgkk, Pygl, Camk2a, Usp29, Tln1, Xkr6, A130057D12Rik, Srsf4, Dync2li1, Zc3hc1, Cdk4, Ark2n, Sema6a, Ola1, Gja1, Clcc1, Cdc42ep5, Ranbp9, Ddx59, Gpank1,
Dlg4, Mthfd1, Zfp574, Cdk5rap3, Ccnt1, Rbpms, Tmem268, Kif21a, Grpel2, Tmppe, Gatc, Il7, Eef2k, Trim59, Usp39, Atp5f1b, Pmm1, Lrrc9, Bcap29, Nat9, Eif4a3, Clpp, Cd3e, Ppp1r3f, Proser3,
Ap5b1, Ccdc141, Trp53rkb, Prxl2b, Calhm6, Myd88, Clns1a, Kif9, Fbxo27, Pyurf, Lrrc45, Mthfd2l, Gm13889, Hip1r, Gfra1, Rundc3a, Mrpl48, Ccl27a, Ung, Msn, Map3k20, Tmem97, Aldh1a2, Rcc1, Wwp2,
Snrpg, Itpr2, Nckap1, Map2k4, Snx33, Sltm, Ifnar2, Uprt, Lnpep, Depdc7, Stx18, Zmym2, Ehbp1l1, Aars2, H2ax, Pth1r, Pigm, Klf15, Washc1, Tzmp1, Desi2, Abhd4, Fut10, Pi4k2b, Gtf2ird1,
Cops5, St6galnac4, Prtn3, Lig3, Mphosph9, Patz1, Slc16a7, Dpysl4, Slc46a3, Myl3, Zranb3, Ddrgk1, Mapt, Arf5, Stard8, Hsdl2, Rbfox2, Coq9, Slc25a15, Agpat3, Pros1, Hsd17b7, Mid2, Lrrc31, Spats2l,
Vangl2, Ppm1g, Cdkal1, Pop5, Pif1, Sptlc1, Tspan14, Gm3336, Phlpp2, Camsap3, Supt16, Gtf2i, Ino80c, Snx16, Srf, Scrn2, Daam2, Tmem39b, Hmgb1, Mat2b, Mknk1, Sgcg, Sart1, Tfdp1, Smarca4,
Gdpd1, Ppm1b, Mterf1b, Ntn4, G3bp2, Tubd1, Hpn, Elk4, Pygb, Slc36a4, Sf3b4, Klhl25, Fn3k, Ccdc88c, Mmaa, H2bc3, Iqch, Frmd4a, Slc4a3, Sptbn4, Dcst1, Arl2bp, Psmc3, Bivm, Rabl6,
Agtpbp1, Cfap61, Lgals9, Polr3gl, Tmem33, Cask, Pigu, Zkscan6, Mboat7, Ca4, Klhl17, Cers1, Ckmt1, Dennd2b, Gstt1, Ubn1, Pigg, Tasor2, Enah, Anxa4, C1qtnf6, Rbm15, Lysmd3, Adpgk, Sema7a,
U2af1, Mon1a, Abcc3, Tcof1, U2af2, Nop2, Fance, Dppa4, Ctla2b, Bcl9, Get1, Tpm4, Gm20695, Rpl24, Rnf213, Sh2d6, Faap24, Nipsnap3b, Mau2, Grb10, Usp6nl, Kif26b, Prmt3, Nxt1, Kcnj5,
Srpk3, Zfp46, Tdrd7, Morn1, Gas1, Slc16a12, Fam20a, Psme3, Rtca, Tspan17, Dpagt1, Dgkq, Dhx38, Slc39a4, Ccdc85a, Hinfp, Ube2q2, Smarcc2, Rtf1, Cdc14a, Utp25, Ctnnal1, Cyth2, Mier2, Ebf4,
Rnf41, Fubp1, Rogdi, Pcsk5, Tnfaip2, Tex264, Troap, Prdm11, Styxl1, Srp9, Rras, Gars1, Eid2b, Kiaa0100, Nudt1, Eogt, Tsacc, Zfp467, Ninj1, Trpv4, Sdc4, Oscp1, Rpn2, Nxt2, Nbea,
Ywhag, Kntc1, Prkca, Lmo7, Abca15, Snrpe, Zfp637, Rgma, Zfp933, Dlgap4, Macrod2, Bud13, Nap1l1, C1qtnf7, Dpf1, Srpk1, Csf2rb2, Cmtr2, Hlf, Stpg1, Sspn, Kcne3, Ca13, Ambra1, Apbb2,
Slc6a8, Gm10447, F11r, Mpv17l, Gm10549, Smurf1, Utp20, 4930438A08Rik, 5730522E02Rik, Cep128, Rdh10, Tmem38b, Rap2c, Ncaph, Stub1, Slc35g1, Zfp579, Cimip2c, Nrtn, Btd, Ttll5, Cxxc1, Manea, Pam16, Itprip,
Rassf7, Marchf1, Gm19684, Rnpc3, Pitpnm3, Stk40, Prox1, Lasp1, Nin, Tomm34, Megf10, Psmd1, Lck, Tent5c, Polr2k, Hspa4, Taf5l, Cmtm8, Nop56, Trim7, Fanca, Asph, Rpl35, Aup1, Gnpnat1,
Shox2, Medag, Enc1, Gtf3c1, Upp1, Tmem237, Gna14, Dtnbp1, Ube2v2, Spsb4, Haus2, Nans, Fam228b, Acsf3, Spcs3, Zfp998, Wasf1, Itga4, Dvl3, Spp1, Tob1, Bicd2, Usp13, Tmem126a, Eif4a2,
Nr0b1, Aspscr1, Nsl1, Emp2, Urm1, Glt8d2, Zfp62, Ssr4, Alyref, Tmed8, Podxl, Commd5, Hnrnph3, Cnr1, Ube2l3, Mia2, Ncdn, Tshz3, Ccdc180, Actr5, Sema4d, Lrch4, Med15, Hcfc1r1, Rpl10a,
Dyrk2, Plch2, Mtmr11, Dazap1, Alox5ap, Nsmce3, Pum1, Inpp5e, Hipk2, Caskin2, Rpl3l, Tmem39a, Tmem229b, Enoph1, Nlk, Armc10, Dph1, Arap2, Rps4x, Shisa2, Scpep1, Pnpla2, Lin52, Prkce, Flywch1,
Etl4, Tusc3, Brd2, Hs3st3a1, Mecr, Jagn1, Vwc2, Fbln1, Cept1, Ppih, Nxf2, Ms4a6c, Reps1, Adipor2, Uxs1, Pgls, Sigmar1, Zc2hc1c, Dynlt4, Cln3, Adamts1, Kirrel1, Pom121, Gatm, Arhgap45,
Vars2, Fzd1, Ube2o, Scube2, Dctd, Mtx2, Tdg, Dgka, Comtd1, Rbm12, Sypl1, Muc17, Uevld, Ntn3, Pi4k2a, Slc10a6, Gdpd5, Aamdc, Rcor1, Nup37, Zfp995, Msh2, Bltp3a, Rnasek, Cttn,
Dnajc14, Bend4, Rdh12, Slc39a3, Golga3, Scaf8, Purb, Zfp976, Pcnp, Dcaf17, Dock2, Aga, Hnrnpm, Ndufa11, Ddx3x, Capn15, Copa, Casp2, Ndufs2, Fbxo43, Psmb4, Mrgprf, Mrpl16, Pdha1, Mpv17l2,
Itfg2, Ehd2, Ccar1, Abhd14a, Ddo, Prrg1, Chek1, Chic2, Zfp109, Gpr22, Ednrb, AA474408, Antxr2, Kmt2e, Rbm7, Siva1, Tjp2, Mob3a, Hoxd8, Snx12, Aprt, Rcn2, Mgat4b, Rab37, Rpl22,
Fgd5, Prima1, Sephs2, Coa3, Gm26938, Cd46, Ciz1, Dtnb, Naa25, Pdcd6, Tiprl, Fxr1, Nodal, Mal, Bcs1l, Pabpc1, Klhl12, Cripto, Ada, St3gal5, Slc31a1, Mcmbp, Ube2g2, Zfp184, Zfp661,
Trim12c, Mpp1, Sfpq, Pnck, Poln, Fam151b, Brip1, Ltbp1, Ccin, Aebp1, Diras2, P4ha3, Mettl23, Mdga2, Amn1, Etnk1, Scarb2, Zfp956, C4b, Mgat5b, Sirt2, Ston1, Zfp329, Cxcr3, Cyfip2,
C2cd2l, Perm1, Dhx29, Flad1, Polr3f, Ube3c, Fzd2, Map3k14, Tsc22d4, Gnat1, Polr2b, Gm13090, Itgb8, Ephb3, Odad1, Cdkl4, Cnot4, Primpol, Malt1, Slc25a28, Serinc1, Dhcr7, Rusc2, Polr3c, Ostf1,
Tmem191, Ythdf2, Dpy30, Opa3, Ccdc163, Lancl1, Rplp0, Sco2, Ciart, Kdelr1, Zfp948, Map3k6, Micos10, Tnfaip8l2, Prkab1, Dmrta2, Lrrc57, Tent4b, Klhl24, Lancl2, Coa5, Ints3, Rhoh, Stmnd1, Spg21,
Akr1b10, Lrp1, Lsm8, Slc25a25, Ksr1, Arl6ip4, Epm2aip1, Fgf18, Lmod3, Mt2, Shld1, Mrps23, Slc43a3, Pole3, Ccdc191, Ankrd10, Atp5mc2, Zfp977, Leo1, Fzd6, Mast3, Serac1, Siglece, Mdk, Nmnat1,
Dmac2, Ptcd1, Sfxn5, Lsm4, Gm44503, Cog7, Cep76, Klf13, Parp14, Tmem168, Eif2ak2, Lgals3bp, Myom1, Ajuba, Ubn2, Kash5, Tmem121b, Macrod1, Gpr132, Aldh1b1, Zfp74, Meiosin, Zfp110, Fn1, Zfp1,
Atrip, Jak3, Fam193b, Gstk1, Ccp110, Fank1, Inppl1, Itpripl1, Lamb3, Elp4, Eif3l, Mrpl41, Wdpcp, Zfp1005, Nme5, Gnb1, Ncam1, Ralgapb, Gba2, Ptpn3, Snx17, Josd2, Tsen15, Pclo, Tppp,
Kif13b, Tyw2, Mfsd8, Dclk2, Paqr8, S100a16, Rangap1, Adm, Slc6a6, Grap, Prkag1, Eri3, Wdtc1, Wdr12, Slc25a44, Fzd8, Rimkla, Vrk3, Kif2a, Kdm5a, Gm20661, Rptor, Ncoa7, Gbx1, Tmtc4,
Pcp4l1, Trp53inp1, Ankrd23, Zfp580, Prkch, Ankrd63, Selenos, Ift54, Fndc3a, Ankrd24, Tecpr1, Tpm1, Cnot7, Pde4c, Esrrb, Ampd3, Stoml1, Polr3g, Ppp2r2a, Atp13a3, Cox5b-ps, Mkln1, Rgs14, Me3, Smcr8,
Triobp, Prph, Slc20a1, Chst10, Ddx50, Mrm1, Peli2, Tnfsf9, Pdlim7, Atxn1l, Abcb10, Pxylp1, Myh14, Tab1, Pml, Nhp2, Dennd1b, Eml1, Agbl5, Rfc1, Fbxw2, Rita1, Nupr2, Ier3, Obi1,
Dnmt1, Mrps11, Ubtd1, Polr3a, Jag1, Itfg1, Tnip2, Asap3, Fam149b, Mrps18a, Tgfb3, Ihh, Smad3, Slc37a3, Steap1, Ica1l, Irf2bp2, Insl6, Lims2, Plekhm3, Cdk1, Tmem198b, Ckap4, Spag1, Pals1,
Sfrp4, Tceanc, Ndufc2, Steap4, Mthfd1l, Marchf2, Dgcr6, Ushbp1, Nrbp1, Chchd3, Atp2c1, Otud1, Smim19, Gga2, Capn1, Lix1l, Nup133, Mblac2, Snx6, Arhgap20, Appbp2, Arhgap10, Slc6a7, Cpsf4l, Epm2a,
Gipc2, Snd1, Cdk19, Pipox, Hspa12a, Plin4, Strbp, Slc22a23, Muc1, Noc3l, D2hgdh, Ikbip, Kmt5c, Zfp507, Neil1, Shroom4, Zbtb33, Gpbp1, Bnip1, Gm20390, Ndc80, Caprin2, Nmrk1, Mlkl, Dennd6a,
Cacna2d3, Slc2a8, Samd13, Rap1gap2, Fech, Abcb7, Herpud2, Zfp27, Mif4gd, Irx3, Arrdc3, Paip2b, Phip, Ccnjl, Plec, Trmt1, Morc3, Cox11, Ndn, Alkbh8, Aldh16a1, Arrb2, Sack1f, Ap4m1, Plekho1,
Polh, Mcm4, Atxn2l, Cdk2ap2, Nkd1, Ndufab1, Grb2, Rgs2, Rbm19, Prkrip1, Shld2, Nrde2, H3-3a, Zfp758, Nt5c3b, Tfdp2, Rtl5, Slc6a15, Ttpa, Spata6, Nphp1, Vmp1, Tnfaip6, Ncbp2as2, Cpsf6,
Arfrp1, Slc5a9, Nt5dc3, Rpf1, Nkap, Cenpa, Slc4a4, Brwd1, Prmt5, Slc35b4, Polr1c, Zfp696, Zfp532, Dhrs9, Rnf5, Pemt, Vps53, Map6, Glul, Hoxa2, Bmal1, Gdf9, Tmem243, Mrpl51, Eme1,
H3c2, Shroom2, D3Ertd751e, Phf7, Cct3, Diras1, Wdr41, Bod1l, Uqcc5, Txlna, Pomt2, Ccny, 2310057M21Rik, 2610021A01Rik, Spmap2l, Snrk, Braf, Ngf, Slc16a13, Ppcdc, Armc7, Mad2l1, Arhgap28, Usp34, Cops9,
Fermt2, P3h2, Tbc1d2b, Zdbf2, Eif2b1, Hjurp, Nr1h3, E130116L18Rik, Ovca2, Fntb, Mettl16, Nat10, 1810049J17Rik, Camk2g, Kpna6, Cox5b, Slc2a1, Zkscan14, Gcnt2, Gtf3c3, C2cd3, F3, Esf1, Samm50, Frmd6,
Vav1, Mitf, Tnfrsf23, Galnt1, Actr8, Ankrd13c, Zfp229, Nup54, Med25, Uhrf1, Zfp9, Jag2, Zbtb32, Clec4a1, Aire, Marcks, Habp4, 2310061I04Rik, Pyroxd1, Anapc11, Capn12, Cmc1, Pithd1, Rrp12, Mapk12,
Mims2, Noc4l, Klhl11, Plxnb3, Prrc2c, Timm22, Adamtsl2, Cib1, Med28, Ocrl, Cep126, Slc29a1, Rpgrip1, Ccdc77, Ghrh, Card10, Emd, Trim54, Cpsf2, Slc2a3, Mylk, Atp6v1b2, 4833439L19Rik, Ldlrap1, Szrd1,
Amd1, Tap2, Pibf1, Fam204a, Dtx4, Orc6, Gphn, Far1, Gspt1, Rab3ip, Plin5, Ssb, Zfp689, Hnrnpu, Pank4, Ybx2, Prune1, Trim35, Cdkl5, Abhd12, Pcgf5, Slc61a1, Vwa8, Golgb1, Slc43a1,
Adgre5, Elk1, Rpl21, Ubl7, Zbtb3, Rpl41, Ugdh, Eef2, Trim63, Afg3l2, Svip, Osbpl3, Acox2, Alg9, Heatr1, Vps26a, Bcas2, Shmt1, Sars2, Gm42878, Zfp715, Plxdc2, Tor2a, Tspan12, Dennd5a,
Tgtp1, Slc25a19, Nfs1, Nubpl, Kif24, Extl2, Mettl3, Mgat2, Ppp5c, Phactr2, Amfr, Tmem171, Lbh, Mllt1, Art5, Rgs6, Sgpl1, Eef1akmt2, Cdc42bpb, Cfl2, Unc93b1, Rhbdl1, Otof, Nelfcd, Ppp2r5e,
Svop, Polr1e, Spindoc, Zfp747l1, Vcf1, Exosc3, Tbc1d8, Ms4a4a, Smo, Immp2l, Csnk1a1, Arf2, Tmem245, Ehd4, Gm10840, Psrc1, Psmd9, Apol6, Wdr55, Dctn6, Exosc4, Slc38a8, Kdelr2, Acin1, Tepsin,
Cep295, Tnpo1, Maip1, Arhgef10, Ddost, Lrp3, Derl1, Rtn4rl1, Uqcc6, Zfp764, Selplg, Zfp809, Cd274, Btrc, Paqr7, Zfp800, Sapcd2, Reep4, Ginm1, Aco1, Mettl8, Cmtm6, Birc6, Cmss1, Hsf2,
6030469F06Rik, Cryba4, Fnbp1l, Ebp, Sec31b, Uba5, Atp5pb, Larp1, Tm7sf3, Acot7, Jarid2, Stk4, Trim28, Bzw1, Sfxn1, Polr1f, Adam8, Soat1, Tmod4, Bltp1, Crls1, Haus8, Wsb1, Flrt3, Orai2,
Zfp93, Adrb1, C5ar2, Itgav, Dact1, Cib2, Sdsl, Tapbp, Mbd5, Rad51d, Rtn4r, Spart, Ift80, Jcad, St18, Lrrc49, Kcnip2, Tstd3, Cox19, Grina, Pced1b, Naa30, Iqce, Coa8, Il20rb,
Gphr, Txn2, Habp2, Fbrsl1, Sgip1, Tox3, Dis3l2, Rer1, Pten, Chac1, Slc38a4, Bgn, Phldb2, Spsb2, Sdc2, Foxj2, Ubxn11, Tmed1, Srrd, Ddit3, Tlcd3a, Lyar, Zfr2, Dctn4, Nudt22,
Disp1, Dgkz, Abi1, Gm21992, Homer2, Rfng, Ttc32, Kif21b, Cdc50a, Calhm2, Pds5a, Cdkn2c, Nrbf2, Zfp37, Ccdc25, Cdc5l, Nkx2-9, Ift43, Zw10, Gpat4, Rpf2, Sgms2, Rbp4, Fbxw5, Cenph,
Ank, Arhgef19, Pabpc4, Mt-Cyb, Dppa2, Adamts19, Upk3bl, Zfp598, Lig4, Spaca7b, Tox4, Six4, Ftl1, Sphk1, Rab2b, Cfap206, Glt8d1, Rnd2, Papolg, Tsr1, Cux1, Mtfmt, Ust, Psmd14, Poll,
Ap4b1, Cdca5, Baiap2l1, Kit, Lrg1, Syt7, Stom, Meox1, 6330409D20Rik, Slc12a5, Pa2g4, Rnf181, Fam89b, Cabcoco1, Ccdc88a, Npc2, Tmem123, Rem1, Terf1, Rab42, Tns1, Asb15, Klhl42, Add1, Nt5c2,
Mrpl58, Sart3, Hsf5, Plcd3, Ly6g6c, Zfp952, Mtarc2, Runx3, Tab3, Mrps17, Peds1, Gal3st3, Septin11, Kansl1l, Pdss2, Zgpat, Cwf19l2, C1qtnf9, Ctnnd1, Wdr73, Id3, Dtd1, Cers4, Clec4b1, Trim34a,
Thoc7, Rab11a, Glb1l, Cyp2j6, Cand1, Tom1, Bmf, Pdk3, Prkd3, Casp7, Ywhaz, Gemin5, Tmem70, Ephb1, Pisd, H2-Aa, Pgp, Zfp1003, Ap2a1, Kin, Mpc1, Inpp5k, Acat2, Apobec1, Nol12,
Fnta, Gm28044, Unc5c, Fli1, Selenoi, Zfp128, Mrps31, Fkbp7, Afap1l1, Gm3667, Clk1, Rpia, E2f4, Scaf4, Radil, Necab3, H2bc9, Orc2, Snx14, Serpinf1, Rab14, Tal1, Cx3cl1, Siae, Apaf1,
Resf1, Slc38a1, Tm9sf1, Serpinb6b, Fto, Stmn2, Foxo4, Gps1, Entpd7, BC049762, Mbip, Endov, Polk, Hgf, Ccn1, Aamp, Gm9949, Rab40b, Atxn3, Nufip1, Morn2, Trmt6, Ccnd3, Rnaseh2b, Entrep1,
Icosl, Enox2, 4930553M12Rik, Ddr1, Rragb, Inpp5j, Layn, Mrps30, Nox4, Ormdl2, Il6st, Mfap1b, Cnppd1, Hps5, Tpm3, Brme1, Gas2, Tmem53, Lpar5, Nr2f2, Tjp1, Slc35e1, Ifi47, Ebf2, Cd276,
Me1, Pttg1, Nup50, Mgme1, Avpi1, Fa2h, Comt, Med8, Lpl, Slc7a8, Ctbp2, Ikzf2, Ndufv3, Osgin1, Scube1, Sec14l5, Nbdy, Pgam1, Lamtor4, Zbtb47, Mab21l3, Zfp607a, Gm9837, Mtbp, Csnk1g1,
Lzts1, Gtf2b, Parp12, Atp1a2, Rom1, Tram1, Lin7c, Rph3al, Cdh11, Map6d1, Efcc1, Relch, Rasd2, Ankmy1, Brms1, Emcn, Vamp5, Nebl, Ube2w, Sec24b, Uck2, Dapl1, Ints1, Zfp980, Spr,
Tmprss5, Acbd7, Sgk3, Gmfb, Cxcl16, Il1r1, Fam117b, Sclt1, Tm4sf1, Fam219a, Sardh, Alg13, Tdrp, Spidr, Ddx19b, Epb41l5, Thoc2, Ncln, Commd1, Ptpro, Trip11, Cep135, Rabep1, Vps13d, B3galt6,
Prrx2, Nop10, Obsl1, Ldb2, Ttc5, Actn1, Nemp1, H2bc22, A2m, Cmah, Cpeb2, Zscan2, Irak1, Sumf1, Cd2ap, Hspbp1, Arhgap17, Spred1, Dusp7, Tmem67, Mybbp1a, P3h4, Idh1, Arel1, Rnf170,
Zfp940, Pgs1, Ngrn, Best1, Ebag9, Hhipl1, Twf2, Rev3l, Armc6, Adra1d, Armcx4, Amdhd1, Stard6, Farp2, Mob3c, Cecr2, Tdp2, Crocc, Prex1, Rad51, Cnih4, Mamld1, Ly75, Ski, Sdhd,
Rad23b, Hsd17b8, Supt5, Hprt1, Cul2, Ngef, Vps33b, Mlxip, Lypd6, Atxn7l3, Fndc3b, Mars2, Egr1, Agl, Mageb16, Kiaa0895, Hspe1, Pkd1l2, Pde1a, Arl6ip6, Slc25a42, Ankrd6, Lclat1, Ssu72, Fgfr1op2,
Zfp935, Agpat4, Epha3, Cp, Gcc1, Itpr3, Mllt3, Zbtb48, Foxred2, Ilrun, Mapk6, Ssr3, Atp5mc1, Gpatch1, Apobec3, Acad9, Cetn4, Zscan22, Gm20715, Blzf1, Aldoc, Celsr2, Xrra1, Gtf2h5, Metap1,
Kdm1b, Gprin3, Foxn2, Tmem214, Wscd2, Cd109, Exo5, Cd83, Ciao2b, Dars2, Fam187b, Pip5k1b, Prdx2, Thbs3, Proser1, Mtres1, Sort1, Cyct, Ddx31, Cul1, Dgkh, Orc5, Ing5, Nhsl2, Eprs1,
Aplf, Pgm5, Camsap2, Zfp677, Tex30, Taf6, Scml2, Arpc2, Bahd1, Chd6, Upf1, Dsg2, Snx30, Dynll1, Rpp40, Ikzf4, Zfp326, Klhl6, Il4i1, Stip1, Tspan15, Nacc2, Rai14, Oas1a, Dkc1,
Blvra, Tirap, Mast2, Ltbp4, Iars2, Gem, Gpc3, B4galt6, Rpp21, Gm17387, Btf3, Ube2l6, Aqp7, Col12a1, Arfgef2, Lmnb1, Vsir, Cox17, Nphp4, Fblim1, Zfp953, Gemin4, Inafm2, Tars2, Triap1,
Cyp4f13, Cep162, Bcl2l2, Eif2ak4, Mboat1, Cnot2, Zdhhc2, Ranbp17, Inf2, Slc30a9, Gpr137, Mlf2, Ankzf1, Lyn, Rab11fip1, Sec13, Trim8, Eif2a, Ifitm2, Tlcd2, Thap3, Ttc16, Gbp7, Htra3, Mycbp,
Prelid1, Tulp3, Spag7, Zhx3, Hmgn5, Insig1, Stx5a, Pym1, Stag3, Fkbpl, Mafk, Rnasel, Msc, Zfp428, Polr2l, Coa4, Sec61a2, Chka, Fkrp, Ceacam1, Rgs17, Trim2, Ppil2, Psmd8, Glb1l2,
Zfp825, Tnks2, Abhd17a, Ubl3, Myl12a, Prkar1a, H6pd, Heatr5b, Tcerg1, Phospho2, Anks6, Atg13, Aurka, Zdhhc20, Fyn, Mrps34, Tmem185a, Ufd1, Rida, Rabggtb, Hyls1, Rnf217, Eva1b, Trim27, Cmip,
Saysd1, Hnrnpa0, Pofut1, Tada3, Xdh, Mrpl32, Rgl3, Ostc, Adgra2, Srp14, Pla2g4b, Tnfsf12, Repin1, Ptch2, Pcbp3, Nab1, Pcbp2, Lonp1, Zfp94, Scai, Rrn3, Efcab12, Cdk14, Dhrs7c, Trf,
Zfpm1, Zfyve21, Stk39, Wnk4, Rad9a, Stim1, Slc66a1, Tmem181a, Ehhadh, B9d2, Bptf, Sphk2, Tut1, Rpl5, Pgpep1, Cd93, Rnf216, H2-Ob, Large2, Actr1a, H2bc4, H2ac8, Polg, Meiob, N4bp2,
Smg6, Als2, Pecam1, Hps3, Dcp1a, Gpr158, Phldb1, Ppp1r35, Nup210, Ccn2, Mea1, Tfpi, Ptprb, Oat, Ythdf1, Exosc2, LTO1, Cisd1, Zfp941, Mpg, Cfap410, Ssh2, Tcf24, Ppp6r1, Zfp975,
Oas2, Tox, Cryzl2, Mettl28, Adnp2, Dennd2c, Fdxr, Eeig1, Rps6ka5, Gm128, Sema4c, Gak, Cd300lg, Ifi27l2a, Ntrk2, Gm14322, Mas1, Gde1, Nob1, Nabp2, Cdpf1, Fry, Cenpv, Mknk2, Malsu1,
Adamts4, Pias4, Suclg2, Jmy, Foxb2, Rtl8b, Arhgap25, Scn8a, Cfap46, Fam53a, Eci1, Otud7b, Depdc5, Smg1, Atad3a, Ccdc8, Grin1, Ttf1, Adam12, Enpp1, Rubcn, Tsc1, Rwdd4a, Eif1a, Zfp106,
Il15ra, Pmvk, Polr1d, Ryr2, Bmal2, Cnot6l, P2ry6, Cnot10, Pan3, Nfatc2ip, Slc25a10, Pgbd5, Srek1ip1, Cdon, Otud6a, Gm11168, Dxo, Rapgef1, Mterf4, Dynll2, Cnpy4, Zbtb24, 2700049A03Rik, Ppp4r3a, Dop1b,
Zswim3, Fbxo24, Mtfr1l, Bin1, S100a11, Tbc1d10a, Rraga, Zfyve16, Smu1, Ttc3, Adgre1, Cacna1h, Shb, Nopchap1, Sbds, Zfp324, Lpin1, Smarcd2, Extl1, Swt1, Csgalnact2, Ift22, Ipp, Rpl18a, Trmt11,
Nhlrc2, Btbd10, E2f3, Oxa1l, Gbp6, Ppp2r3c, Ints8, Swsap1, Mrps26, Cfap299, Entpd6, Mrto4, Mtpap, Hspa13, Trip13, Glrx, Atp11c, Mtmr9, Ndufb6, Atg7, Adat3, Susd1, Rpl38, Epo, Thbs2,
Prkag2, Pih1d2, Akr1c14, Abat, Cyp1b1, Mzt1, H2ac23, Rln1, Dhx30, Aagab, Pdzrn4, Serpina3i, Fam193a, Plekha8, Nhlrc3, Ltf, Trim6, Celf6, Satb2, Cyp2j9, Topbp1, Cebpd, Ddx23, Neurl1a, Spef1l,
Pfn2, Arl4a, Schip1, Esam, Mlip, Uqcr11, Dnaaf4, Pclaf, Slc18b1, Pxmp4, Wnt5a, Pygo2, Zscan26, Abca1, Cdca4, Pnpla6, Fut8, Hs6st1, Rab28, Pax6, Mdga1, Mmab, Mtmr6, Kptn, Zfp738,
Slc52a2, Ap1g2, Loxl4, Tax1bp1, Mycbp2, Gm9958, Rapgef4, Strap, Pi4ka, Ccnk, Fbxw8, Lbx1, Pcsk4, Unc5b, Cep192, Slc38a6, Sir2l1, Kctd13, Syde1, Mmp24, Cenpk, Puf60, Hspb6, L2hgdh, Nucleolin,
Atp6v0d1, Cox7a2l, Slc51a, Abhd15, Soat2, Arpc4, Ccl7, Cyrib, Mettl14, Keap1, Myl6, Cpsf1, Zfc3h1, Frat1, Mdh1b, Mtrf1l, Slc26a2, Dhdds, Synpo2l, Rcc1l, Ascc1, 8030441M13Rik, Rmnd1, Caap1, Fam53c,
Hsf2bp, Snrpb, Itch, Nrdc, Ift46, Gm10642, Ddi1, Hspg2, Serhl, Pip4p1, Msrb1, Virma, Isoc2a, Egln2, Dgcr8, Gtpbp6, Vamp1, Nsmce1, Atg16l2, Fkbp10, Ighv1-67, Gtf3c6, Araf, Carhsp1, Mapre2,
Dnm3, Qtman, Zbtb14, Rfxank, Ikbkg, Cdkn1c, Ubtd2, Eps8l2, Heca, Dpp8, Zfp691, Drg2, Pgm2, Prn, Dnajc27, Actg1, Iigp1c, Ap2b1, Exd2, Ttc4, Agbl3, Pign, Focad, Gata3un, Tinagl1
